resistance to chemicals: decreased (CWHM-974)
Nakaseomyces glabratus CBS 138, Candida Genome Database phenotype annotations

Parent terms: is a resistance to chemicals: decreased

Genes whose perturbation gives this phenotype (4):
- GAL11A (GAL11A): null, haploid, classical genetics PMID:39555934
- UPC2A: null, haploid, classical genetics PMID:39555934
- PDR1 (drug-responsive transcription factor PDR1): null, haploid, classical genetics PMID:39555934
- CNA1: null, haploid, classical genetics PMID:39555934
